Organism: Aspergillus nidulans FGSC A4
Source: Gene Ontology annotations
Aspect: biological process
Evidence codes: IEA electronic annotation

Genes annotated directly (1):
- ANIA_10822 (uncharacterized protein): involved in, IEA

Further genes annotated to more specific terms (2):
ANIA_00162, ANIA_10434

GO term: chromosome attachment to the nuclear envelope
The process in which chromatin is anchored to the nuclear envelope.
Identifier: GO:0097240
Parent terms: is a cell cycle process; is a chromosome localization
Child terms with annotated genes: meiotic attachment of telomere to nuclear envelope (1); DNA double-strand break attachment to nuclear envelope (1)
